Curated gene-disease associations, Comparative Toxicogenomics Database
Organism: Homo sapiens
Each line gives the genes, then the name.

SLC6A9 (OMIM 617301) -> GLYCINE ENCEPHALOPATHY WITH NORMAL SERUM GLYCINE
PHKA2 (OMIM 306000) -> GLYCOGEN STORAGE DISEASE IXa1
GYG1 (OMIM 613507) -> GLYCOGEN STORAGE DISEASE XV
PIGM (OMIM 610293) -> GLYCOSYLPHOSPHATIDYLINOSITOL BIOSYNTHESIS DEFECT 1
ANO5 (OMIM 166260) -> GNATHODIAPHYSEAL DYSPLASIA
DICER1 (OMIM 138800) -> GOITER, MULTINODULAR 1, WITH OR WITHOUT SERTOLI-LEYDIG CELL TUMORS
NCF4 (OMIM 613960) -> GRANULOMATOUS DISEASE, CHRONIC, AUTOSOMAL RECESSIVE, 3
LBR (OMIM 215140) -> GREENBERG DYSPLASIA
IARS1 (OMIM 617093) -> GROWTH RETARDATION, IMPAIRED INTELLECTUAL DEVELOPMENT, HYPOTONIA, AND HEPATOPATHY
ATXN7 (PMID 25664129) -> Gait Ataxia
PRL (PMID 20083845) -> Galactorrhea
GALE (PMID 25526675); GALK1 (PMID 7670469); GALT (PMID 22773758) -> Galactosemias
ABCG8 (OMIM 611465) -> Gallbladder Disease 4
DRD3 (PMID 10523822) -> Gambling
ABAT (PMID 10407778) -> Gamma aminobutyric acid transaminase deficiency
GCLC (OMIM 230450) -> Gamma-Glutamylcysteine Synthetase Deficiency, Hemolytic Anemia due to
CTH (OMIM 219500) -> Gamma-cystathionase deficiency
GLB1 (OMIM 230500, 230600, 230650) -> Gangliosidosis, GM1
CTC1 (PMID 22267198) -> Gastric Antral Vascular Ectasia
MEN1 (PMID 17961653) -> Gastrinoma
IL1B (PMID 19448967) -> Gastritis, Atrophic
F2RL1 (PMID 12682265) -> Gastroenteritis
ATP1A1 (PMID 28438630) -> Gastroenteritis, Transmissible, of Swine
HMOX1 (PMID 20378827); NRG1 (PMID 39689756) -> Gastroparesis
PSAP (OMIM 610539) -> Gaucher Disease, Atypical, Due To Saposin C Deficiency
GBA1 (OMIM 608013) -> Gaucher Disease, Perinatal Lethal
GBA1 (OMIM 231005) -> Gaucher Disease, Type Iiic
DHODH (OMIM 263750) -> Genee-Wiedemann syndrome
SCN1B (OMIM 604233) -> Generalized Epilepsy With Febrile Seizures Plus, Type 1
SCN1A (OMIM 604403) -> Generalized Epilepsy With Febrile Seizures Plus, Type 2
KCNMA1 (OMIM 609446) -> Generalized Epilepsy and Paroxysmal Dyskinesia
VDR (PMID 17451081) -> Genetic Diseases, Inborn
AVPR2 (PMID 19703807); MSL3 (PMID 30224647) -> Genetic Diseases, X-Linked
AR (PMID 25434310) -> Genital Diseases, Male
HP (PMID 16597321) -> Genital Neoplasms, Female
KAT6B (OMIM 606170) -> Genitopatellar Syndrome
GORAB (PMID 18997784) -> Gerodermia osteodysplastica
PRNP (PMID 10203975) -> Gerstmann-Straussler-Scheinker Disease
POU5F1 (PMID 18440631) -> Gestational Trophoblastic Disease
TBXAS1 (PMID 18264100) -> Ghosal Hematodiaphyseal Dysplasia
